pleuroperitoneal region
Danio rerio, ZFIN single-gene phenotypes, by affected structure or process

An anatomical cluster composed of the organs of the  pleuroperitoneal cavity and associated structures.

Identifier: ZFA:0007116
Parent terms: is a anatomical cluster
Child terms with annotated genes: swim bladder (269); pancreas (266); pronephros (423); gall bladder (30); gonad (176); spleen (21); kidney (175); intestine (233); pleuroperitoneal cavity (9); visceral fat (11)
Aspect: zebrafish anatomy
Further genes annotated only to more specific terms: 1244

Genes whose perturbation gives this phenotype (7):
- elna (elastin a): (swollen) elna<sa12235/sa12235> ZDB-PUB-230706-52; (swollen) elna<sa12235/+> ZDB-PUB-230706-52
- ext2 (exostosin glycosyltransferase 2): (absent) ext2<tw25e/tw25e> ZDB-PUB-220914-11
- mfge8a (milk fat globule EGF and factor V/VIII domain containing a): (lacks all parts of type swim bladder) AB + MO1-mfge8a ZDB-PUB-230215-35
- nsd2 (nuclear receptor binding SET domain protein 2): (neoplastic) nsd2<zf2078/zf2078> ZDB-PUB-170628-1; (neoplastic) nsd2<zf2077/zf2077> ZDB-PUB-170628-1; (cell population proliferation increased process quality) nsd2<zf2077/zf2077> ZDB-PUB-170628-1; 1 more
- pycr1a (pyrroline-5-carboxylate reductase 1a): (decreased size) pycr1a<cy51/cy51> (AB) ZDB-PUB-190517-1
- rerea (arginine-glutamic acid dipeptide (RE) repeats a): (lacks all parts of type swim bladder) rerea<tb210/tb210> (AB/TL) ZDB-PUB-221229-4
- rmrp: (lacks all parts of type swim bladder) rmrp<zf3563/zf3563> ZDB-PUB-190627-12
